Organism: Homo sapiens
Source: miEAA, miRBase Seed family mature

microRNAs (1):
- hsa-miR-6866-5p

microRNA set: UAGAGGC
